# juvenile arthritis due to defect in LACC1

Organism: Homo sapiens
Source: GenCC gene-disease validity submissions

Genes (1):
- LACC1 (laccase domain multifunctional purine nucleosidase 1): limited (autosomal recessive, Ambry Genetics); strong (autosomal recessive, Labcorp Genetics (formerly Invitae)) PMID:25220867 PMID:27478939; strong (autosomal recessive, PanelApp Australia) PMID:25220867 PMID:27881174

Identifier: MONDO:0032920
